# Pyruvate metabolism

Organism: Homo sapiens
Source: miEAA, miRPathDB Reactome mature

microRNAs (6):
hsa-miR-27a-3p, hsa-miR-30a-3p, hsa-miR-30d-3p, hsa-miR-30e-3p, hsa-miR-34a-3p, hsa-miR-4274
